Organism: Mus musculus
Source: MSigDB 2026.2.Mm, GO cellular component

Members (24):
Arl8b, Calr, Calr4, Elane, Gzma, Gzmb, Gzmc, Gzmd, Gzme, Gzmf, Gzmg, Gzmn, Kif5b, Lamp1, Mpo, Nkg7, Prf1, Rnf19b, Serpinb1a, Serpinb1b, Serpinb1c, Srgn, Stxbp2, Tial1

Gene set: GOCC_CYTOLYTIC_GRANULE
cytolytic granule
Exact source: GO:0044194
